# papillary renal cell carcinoma

Organism: Homo sapiens
Source: Rat Genome Database disease ontology annotations
Evidence codes: HEP high-throughput expression pattern; IAGP association of genotype and phenotype; IEP expression pattern

A renal cell carcinoma that is characterized by the development of multiple, bilateral papillary renal tumors.

Genes annotated directly (7):
- PRCC (proline rich mitotic checkpoint control factor): IAGP from OMIM
- FH (fumarate hydratase): IAGP from ClinVar PMID:25790038
- MET (MET proto-oncogene, receptor tyrosine kinase): IAGP from ClinVar; IAGP from ClinVar PMID:10327054; IAGP from ClinVar PMID:10417759; 6 more | susceptibility, IAGP from OMIM
- MIR210 (microRNA 210): IEP PMID:23449350
- BIRC5 (baculoviral IAP repeat containing 5): disease progression, HEP PMID:31964418
- XIAP (X-linked inhibitor of apoptosis): exacerbates, HEP PMID:31964418
- BIRC3 (baculoviral IAP repeat containing 3): exacerbates, HEP PMID:31964418

Further genes annotated to more specific terms (1):
MYC

Identifier: DOID:4465
Synonyms: chromophil carcinoma of kidney; papillary kidney carcinoma; papillary renal cell carcinoma 1; PAPILLARY RENAL CELL CARCINOMA TYPE 1; RCCP1; sporadic papillary renal cell carcinoma
Parent terms: is a papillary carcinoma; is a renal cell carcinoma
Child terms with annotated genes: Sporadic Papillary Renal Cell Carcinoma (1)
